# positive regulation of DNA-templated transcription initiation

Organism: Homo sapiens
Source: Harmonizome dataset GO Biological Process Annotations 2023
Set type: biological process
Association: gene-biological process associations from curated gene annotations
Measurement: association by literature curation

Any process that activates or increases the frequency, rate or extent of DNA-templated transcription initiation. (Gene Ontology, GO_2000144)

Genes (57):
TAF4B, HNF1B, FOSL1, NKX2-5, TAF5, TAF6, MED20, TAF2, PAXIP1, ZNHIT1, MED21, MED9, MED14, MED13, TAF12, MED31, TBP, MED6, MED10, MED16, JUN, TAF10, MED26, MED12, MED8,
MED27, TWIST1, SRF, MED11, TAF1, MED29, DHX36, MED23, MITF, TAF8, SETX, MED30, MDC1, MED1, TAF9, MED15, MED28, MED19, TAF7, MED7, MED4, HNF1A, TAF4, MED22, TAF11,
TAF13, BCLAF1, TAF3, GTF2A2, MED17, GTF2A1, MED18

Link: http://amigo.geneontology.org/amigo/term/GO_2000144
